# Ependymoma

Organism: Homo sapiens
Source: DisGeNET, all sources
Class: Neoplastic Process

Score 0.3 or more (8):
RELA, ZFTA, EPHB2, GDNF, RAB3A, BCL7C, ZNF668, RTBDN

Score 0.1 to 0.3 (13):
NF2, TP53, IDH1, APC, TSC2, ERBB2, MSH6, IFNG, MLH1, MSH2, PMS2, TSC1, SETBP1

Score below 0.1, mostly text-mined (223):
CDKN2A, YAP1, EGFR, MME, VEGFA, MDM2, MGMT, MKI67, OLIG2, MIB1, FGFR1, TNC, L1CAM, MEN1, MYCN, NOTCH1, PTEN, TP73, TTR, MAMLD1, EPB41L3, EZHIP, H3P10, ANXA1, ATRX,
CCND1, CASP8, CD44, CDKN2B, DAPK1, DCX, ETFA, FGFR3, GFAP, HIC1, IL6, KIT, MUC1, NUCLEOLIN, PDGFRA, ABCB1, SMARCB1, SOX10, SST, TNFRSF10C, PROM1, NHERF1, NES, RASSF1, CD274,
ARHGAP24, MIR17, JAG1, ALK, AQP1, ASAH1, BDNF, BRAF, CALCA, CALCR, CALR, CAPS, CAV1, RUNX1, CD34, CD38, CD151, CDK6, CHI3L1, CCR7, CRHR1, CTNNB1, DAXX, DRD1, DRD2,
S1PR3, EPB41, EPO, ERCC1, MECOM, EZH2, FCGR1A, FHIT, FOXJ1, FLT1, GH1, GNAO1, HOXA9, HES1, HTC2, HTR1B, IDH2, IGF2, IGFBP2, IGFBP3, IGFBP5, IL1R1, CXCL8, JAG2, JAK2,
KDR, LAMA2, RPSA, STMN1, LRP1, MAP2, MDM4, MET, CD99, ABCC1, MSH3, NELL2, NF1, NFIC, NFKB1, NGF, OTX2, PAX5, PAX6, PCNA, PDGFRB, PIK3CA, PIK3CB, PIK3CD, PIK3CG,
PLG, PTGS2, PTPRA, PTPRS, RAC2, RAD51, RARB, RBL2, RFX3, RRM1, S100A1, S100A2, S100A4, S100A6, S100A12, S100B, SHH, SLC6A8, SMN1, SMN2, SNCA, SNCG, SOX4, SOX9, SOX11,
SPINK1, STAT3, STC1, ABCC8, SYP, SYT1, ZEB1, TDG, TERT, THBS1, TIMP3, TSPAN4, CLDN5, TPR, TWIST1, UBE2N, VEGFB, ZNF148, PSCA, GATD3, TNFSF10, IL18R1, KRT75, ABCG2, MVP,
EBI3, AKR1A1, TUBB3, HOXB13, IPO7, MXD4, DICER1, HEY2, KIF4A, CBY1, GLS2, DNAJC15, ZMYND10, SHC3, TET2, FBXW7, BEX1, HES4, ZFHX4, ARMC9, ESX1, TP53INP1, AZIN2, LRIG3, CFAP276,
SIK1, GADL1, LINC01194, MIR100, MIR10A, MIR10B, MIR15A, MIR181C, MIR19A, MIR221, MIR24-1, MIR29A, MIR34C, MIR135B, MIR330, MIR449A, MIR146B, LINC00899, TRERNA1, GATD3B, SIK1B, LINC02210-CRHR1, LOC110806263

UMLS: C0014474
